Organism: Mus musculus
Source: TransmiR v3, ChIP-seq

Level 1: binding at a predicted promoter (2):
- mmu-mir-101c
- mmu-mir-6236

Transcription factor: Kat7 (K(lysine) acetyltransferase 7)
